Organism: Homo sapiens
Source: Human Phenotype Ontology gene annotations (part 2 of 2)
Further genes annotated only to more specific terms: 832

Genes with this phenotype in their diseases, continued:
- DPAGT1: DPAGT1-congenital disorder of glycosylation (OMIM:608093); DPAGT1-CDG (ORPHA:86309, occasional)
- SLC12A5: Epilepsy of infancy with migrating focal seizures (ORPHA:293181, occasional)
- TARDBP: Juvenile amyotrophic lateral sclerosis (ORPHA:300605, frequent)
- SLC6A9: atypical glycine encephalopathy (OMIM:617301)
- RNASEH2A (ribonuclease H2 subunit A): Aicardi-Goutières syndrome (ORPHA:51, very frequent)
- GALC: Krabbe disease (OMIM:245200)
- CLCF1: Crisponi syndrome (ORPHA:1545, very frequent)
- SEC31A: neurodevelopmental disorder with spastic quadriplegia, optic atrophy, seizures, and structural brain anomalies (OMIM:618651, 2/2)
- NOP56: spinocerebellar ataxia type 36 (OMIM:614153, 4/14)
- SORL1: Early-onset autosomal dominant Alzheimer disease (ORPHA:1020, very frequent)
- ERCC3: Trichothiodystrophy (ORPHA:33364, occasional)
- SMPD4 (sphingomyelin phosphodiesterase 4): neurodevelopmental disorder with microcephaly, arthrogryposis, and structural brain anomalies (OMIM:618622, 9/15)
- MIPEP: lethal left ventricular non-compaction-seizures-hypotonia-cataract-developmental delay syndrome (OMIM:617228, 1/4)
- CFAP20: retinitis pigmentosa 107 (OMIM:621587, 1/4)
- BRCA2: Familial colorectal cancer Type X (ORPHA:440437, frequent)
- ERCC5: COFS syndrome (ORPHA:1466, very frequent)
- CLPB: 3-methylglutaconic aciduria-neonatal cataract-neurologic involvement-congenital neutropenia syndrome (ORPHA:445038, occasional)
- MT-TW: Mitochondrial DNA-associated Leigh syndrome (ORPHA:255210, frequent)
- MPDU1 (mannose-P-dolichol utilization defect 1): MPDU1-CDG (ORPHA:79323, occasional); MPDU1-congenital disorder of glycosylation (OMIM:609180, 1/3)
- SOX10 (SRY-box transcription factor 10): Waardenburg syndrome type 2E (OMIM:611584)
- RBMX: Severe X-linked intellectual disability, Gustavson type (ORPHA:3078, very frequent)
- GLB1: GM1 gangliosidosis type 1 (OMIM:230500, 3/111)
- TTPA: Ataxia with vitamin E deficiency (ORPHA:96, occasional)
- SCN2A: Self-limited infantile epilepsy (ORPHA:306, occasional); Epilepsy of infancy with migrating focal seizures (ORPHA:293181, occasional)
- SLC18A2: Brain dopamine-serotonin vesicular transport disease (ORPHA:352649, very frequent)
- MT-ATP6: Mitochondrial DNA-associated Leigh syndrome (ORPHA:255210, frequent); Familial infantile bilateral striatal necrosis (ORPHA:225154, occasional)
- PLK4 (polo like kinase 4): Autosomal recessive chorioretinopathy-microcephaly syndrome (ORPHA:2518, frequent)
- MSH2: Lynch syndrome (ORPHA:144, frequent)
- MYO5A: Neuroectodermal melanolysosomal disease (ORPHA:33445, occasional); Griscelli syndrome type 1 (ORPHA:79476, very frequent)
- RNU2-2: developmental and epileptic encephalopathy 119 (OMIM:621304, 1/1)
- ACTA1: congenital myopathy 2a, typical, autosomal dominant (OMIM:161800, occasional)
- NCAPG2: Khan-Khan-Katsanis syndrome (OMIM:618460, 1/2)
- EIF2S3 (eukaryotic translation initiation factor 2 subunit gamma): MEHMO syndrome (ORPHA:85282, frequent)
- HLCS: holocarboxylase synthetase deficiency (OMIM:253270)
- POLE: Familial colorectal cancer Type X (ORPHA:440437, frequent)
- SLC25A4: Autosomal dominant progressive external ophthalmoplegia (ORPHA:254892, very rare)
- OSGEP: Galloway-Mowat syndrome (ORPHA:2065, occasional)
- TRMT5: combined oxidative phosphorylation defect type 26 (OMIM:616539, 1/2)
- CDK19: developmental and epileptic encephalopathy, 87 (OMIM:618916, 3/3)
- NUP133: Galloway-Mowat syndrome (ORPHA:2065, occasional)
- RPS6KA3: Coffin-Lowry syndrome (ORPHA:192, frequent)
- SCN8A: Self-limited infantile epilepsy (ORPHA:306, occasional)
- SOD1 (superoxide dismutase 1): spastic tetraplegia and axial hypotonia, progressive (OMIM:618598, 1/1)
- TP53: Papilloma of choroid plexus (ORPHA:2807, occasional)
- BCKDHA: maple syrup urine disease type 1A (OMIM:248600)
- UNC80: hypotonia, infantile, with psychomotor retardation and characteristic facies 2 (OMIM:616801)
- MED17: infantile cerebral and cerebellar atrophy with postnatal progressive microcephaly (OMIM:613668, 5/5)
- PEX16: peroxisome biogenesis disorder 8B (OMIM:614877, 1/4)
- HIKESHI: leukodystrophy, hypomyelinating, 13 (OMIM:616881, 5/6)
- GM2A: Tay-Sachs disease AB variant (OMIM:272750)
- CTNNA2: cortical dysplasia, complex, with other brain malformations 9 (OMIM:618174, 1/7)
- MFN2: Charcot-Marie-Tooth disease type 2A2 (OMIM:609260)
- LYST: Attenuated Chédiak-Higashi syndrome (ORPHA:352723, occasional)
- CRYAB: fatal infantile hypertonic myofibrillar myopathy (OMIM:613869, 7/8)
- PTPN23 (protein tyrosine phosphatase non-receptor type 23): neurodevelopmental disorder and structural brain anomalies with or without seizures and spasticity (OMIM:618890, 1/1)
- ARX (aristaless related homeobox): developmental and epileptic encephalopathy, 1 (OMIM:308350, 1/1); X-linked spasticity-intellectual disability-epilepsy syndrome (ORPHA:3175, very frequent)
- PSPH: PSPH deficiency (OMIM:614023); 3-phosphoserine phosphatase deficiency, infantile/juvenile form (ORPHA:79350, occasional)
- NUP214: encephalopathy, acute, infection-induced, susceptibility to, 9 (OMIM:618426, 1/3)
- ACD: Hoyeraal-Hreidarsson syndrome (ORPHA:3322, frequent)
- BRAT1: neurodevelopmental disorder with cerebellar atrophy and with or without seizures (OMIM:618056); neonatal-onset encephalopathy with rigidity and seizures (OMIM:614498, 1/2)
- TERT: Hoyeraal-Hreidarsson syndrome (ORPHA:3322, frequent)
- SHQ1: Early-onset generalized limb-onset dystonia (ORPHA:256, very frequent)
- EZH2: Weaver syndrome (OMIM:277590, 1/3); Weaver syndrome (ORPHA:3447, very frequent)
- PPFIBP1: neurodevelopmental disorder with seizures, microcephaly, and brain abnormalities (OMIM:620024, 10/16)
- MOCS3: Molybdenum cofactor deficiency, type B2 (OMIM:621373, 1/1)
- TREX1: Aicardi-Goutières syndrome (ORPHA:51, very frequent)
- DLL4: Adams-Oliver syndrome (ORPHA:974, occasional)
- RNU7-1: Aicardi-Goutieres syndrome 9 (OMIM:619487, 2/16); Aicardi-Goutières syndrome (ORPHA:51, very frequent)
- MT-TV: Mitochondrial DNA-associated Leigh syndrome (ORPHA:255210, frequent)
- COX18: mitochondrial complex IV deficiency nuclear type 25 (OMIM:621487, 1/1)
- COQ9: encephalopathy-hypertrophic cardiomyopathy-renal tubular disease syndrome (OMIM:614654, 1/1)
- LSM11: Aicardi-Goutières syndrome (ORPHA:51, very frequent)
- GLRA1 (glycine receptor alpha 1): Hereditary hyperekplexia (ORPHA:3197, very frequent); hyperekplexia 1 (OMIM:149400)
- LAGE3: Galloway-Mowat syndrome (ORPHA:2065, occasional)
- DNM1L: encephalopathy, lethal, due to defective mitochondrial peroxisomal fission 1 (OMIM:614388, 1/1)
- ZNF292: intellectual developmental disorder, autosomal dominant 64 (OMIM:619188, 3/27)
- FKRP: Muscle-eye-brain disease (ORPHA:588, frequent)
- PMS2: Lynch syndrome (ORPHA:144, frequent)
- GPHN: Hereditary hyperekplexia (ORPHA:3197, very frequent); sulfite oxidase deficiency due to molybdenum cofactor deficiency type C (OMIM:615501, 4/4); hyperekplexia 1 (OMIM:149400)
- POLG2: Autosomal dominant progressive external ophthalmoplegia (ORPHA:254892, very rare)
- SUOX (sulfite oxidase): isolated sulfite oxidase deficiency (OMIM:272300)
- DHCR7: Smith-Lemli-Opitz syndrome (ORPHA:818, occasional); Smith-Lemli-Opitz syndrome (OMIM:270400)
- FDXR: Optic atrophy-ataxia-peripheral neuropathy-global developmental delay syndrome (ORPHA:543470, occasional); multiple mitochondrial dysfunctions syndrome 9B (OMIM:620887, 2/2)
- YRDC: Galloway-Mowat syndrome (ORPHA:2065, occasional)
- TBL1XR1: Pierpont syndrome (OMIM:602342, occasional)
- WDR4: microcephaly, growth deficiency, seizures, and brain malformations (OMIM:618346, 2/2); Galloway-Mowat syndrome (ORPHA:2065, occasional)
- GFM1: hepatoencephalopathy due to combined oxidative phosphorylation defect type 1 (OMIM:609060, 2/2)
- ALS2: amyotrophic lateral sclerosis type 2, juvenile (OMIM:205100, 1/3); Juvenile amyotrophic lateral sclerosis (ORPHA:300605, frequent)
- TGFBR2: Lynch syndrome (ORPHA:144, frequent)
- SLC25A22: Epilepsy of infancy with migrating focal seizures (ORPHA:293181, occasional)
- NUP62: Familial infantile bilateral striatal necrosis (ORPHA:225154, occasional)
- COQ4: Spastic Ataxia 10, Autosomal Recessive (OMIM:620666, 1/1)
- VPS53: pontocerebellar hypoplasia type 2E (OMIM:615851, 2/2)
- EIF4A2: neurodevelopmental disorder with hypotonia and speech delay, with or without seizures (OMIM:620455, 2/2)
- RANBP2: Familial acute necrotizing encephalopathy (ORPHA:88619, frequent); familial acute necrotizing encephalopathy (OMIM:608033)
- SEMA4A (semaphorin 4A): Familial colorectal cancer Type X (ORPHA:440437, frequent)
- FBXO22 (F-box protein 22): Tayoun-Maawali syndrome (OMIM:621184, 1/15)
- EBP: MEND syndrome (OMIM:300960)
- GLI2: postaxial polydactyly-anterior pituitary anomalies-facial dysmorphism syndrome (OMIM:615849, 1/1)
- TIMM50: 3-methylglutaconic aciduria type 9 (OMIM:617698, 1/4)
- CYB5A: Autosomal recessive methemoglobinemia (ORPHA:621, very rare)
- TRMT2B: Juvenile amyotrophic lateral sclerosis (ORPHA:300605, frequent)
- IFIH1: Aicardi-Goutieres syndrome 7 (OMIM:615846, 1/5); Aicardi-Goutières syndrome (ORPHA:51, very frequent)
- PLA2G6: neurodegeneration with brain iron accumulation 2B (OMIM:610217)
- FUS: Juvenile amyotrophic lateral sclerosis (ORPHA:300605, frequent)
- MTRR (5-methyltetrahydrofolate-homocysteine methyltransferase reductase): methylcobalamin deficiency type cblE (OMIM:236270, 1/2)
- PHGDH: PHGDH deficiency (OMIM:601815); 3-phosphoglycerate dehydrogenase deficiency, infantile/juvenile form (ORPHA:79351, occasional)
- CDC40: pontocerebellar hypoplasia, type 15 (OMIM:619302, 5/9)
- AMPD2: pontocerebellar hypoplasia type 9 (OMIM:615809, 7/8); Autosomal recessive spastic paraplegia type 63 (ORPHA:401805, frequent); hereditary spastic paraplegia 63 (OMIM:615686, 2/2)
- TUBGCP6: Autosomal recessive chorioretinopathy-microcephaly syndrome (ORPHA:2518, frequent)
- SLC6A8: creatine transporter deficiency (OMIM:300352, 1/3); X-linked creatine transporter deficiency (ORPHA:52503, frequent)
- MT-TK: Mitochondrial DNA-associated Leigh syndrome (ORPHA:255210, frequent)
- SMAD4: Myhre syndrome (OMIM:139210, 1/1)
- RNASEH2C: Aicardi-Goutières syndrome (ORPHA:51, very frequent)
- MPLKIP: Trichothiodystrophy (ORPHA:33364, occasional)
- PIEZO2: arthrogryposis- oculomotor limitation-electroretinal anomalies syndrome (OMIM:108145, 2/3)
- AP4S1: hereditary spastic paraplegia 52 (OMIM:614067, 3/3)
- H1-4: Rahman syndrome (OMIM:617537, 1/5)
- ATP7A: Menkes disease (ORPHA:565, very frequent); Menkes disease (OMIM:309400)
- NPHP3: Meckel syndrome 7 (OMIM:267010, 1/7)
- CHMP1A: pontocerebellar hypoplasia type 8 (OMIM:614961, 1/6)
- POLG: Autosomal dominant progressive external ophthalmoplegia (ORPHA:254892, very rare); mitochondrial DNA depletion syndrome 4a (OMIM:203700, 1/3)
- ERCC6: De Sanctis-Cacchione syndrome (OMIM:278800, 1/2); COFS syndrome (ORPHA:1466, very frequent)
- SCO2: cardioencephalomyopathy, fatal infantile, due to cytochrome c oxidase deficiency 1 (OMIM:604377, 1/1)
- GTF3C3: neurodevelopmental disorder with dysmorphic facies, brain anomalies, and seizures (OMIM:621201, 1/4)
- SORD: Juvenile amyotrophic lateral sclerosis (ORPHA:300605, frequent)
- GTF2H5: Trichothiodystrophy (ORPHA:33364, occasional); trichothiodystrophy 3, photosensitive (OMIM:616395, 1/1)
- RNASEH2B: Aicardi-Goutières syndrome (ORPHA:51, very frequent)
- SLC12A2: Delpire-McNeill syndrome (OMIM:619083)
- LARGE1: Muscle-eye-brain disease (ORPHA:588, frequent)
- HDAC8 (histone deacetylase 8): Cornelia de Lange syndrome (ORPHA:199, very frequent)
- SLC6A19 (solute carrier family 6 member 19): Hartnup disease (OMIM:234500)
- TPRKB: Galloway-Mowat syndrome (ORPHA:2065, occasional)
- FTO: lethal polymalformative syndrome, Boissel type (OMIM:612938, 6/6)
- FGFR1: Encephalocraniocutaneous lipomatosis (ORPHA:2396, frequent)
- TUBGCP4: Autosomal recessive chorioretinopathy-microcephaly syndrome (ORPHA:2518, frequent)
- PTS: 6-pyruvoyl-tetrahydropterin synthase deficiency (ORPHA:13, occasional); BH4-deficient hyperphenylalaninemia A (OMIM:261640)
- RRM2B: Autosomal dominant progressive external ophthalmoplegia (ORPHA:254892, very rare)
- BMPR1A: Familial colorectal cancer Type X (ORPHA:440437, frequent)
- ERLIN1: Juvenile amyotrophic lateral sclerosis (ORPHA:300605, frequent)
- PPFIA3: PPFIA3-related neurodevelopmental disorder (OMIM:621122, 1/7)
- VARS2: combined oxidative phosphorylation defect type 20 (OMIM:615917, 1/1)
- PLAA: neurodevelopmental disorder with progressive microcephaly, spasticity, and brain anomalies (OMIM:617527, 6/6)
- MAU2: Cornelia de Lange syndrome (ORPHA:199, very frequent)
- CIT: microcephaly 17, primary, autosomal recessive (OMIM:617090, 5/7)
- MGAT2: MGAT2-congenital disorder of glycosylation (OMIM:212066)
- SPG11: Juvenile amyotrophic lateral sclerosis (ORPHA:300605, frequent)
- OTUD6B: intellectual developmental disorder with dysmorphic facies, seizures, and distal limb anomalies (OMIM:617452); Early-onset seizures-distal limb anomalies-facial dysmorphism-global developmental delay syndrome (ORPHA:505237, occasional)
- ALDH3A2 (aldehyde dehydrogenase 3 family member A2): Sjögren-Larsson syndrome (ORPHA:816, occasional)
- TM2D3: neurocardiorenal malformation syndrome (OMIM:621379, 1/2)
- RNF113A (ring finger protein 113A): Trichothiodystrophy (ORPHA:33364, occasional)
- TBC1D24: Epilepsy of infancy with migrating focal seizures (ORPHA:293181, occasional)
- POLD1: Familial colorectal cancer Type X (ORPHA:440437, frequent)
- KDM2B: neurodevelopmental disorder with congenital cardiac defects and variable renal and ocular abnormalities (OMIM:621474, 1/1)
- TOR1A: Early-onset generalized limb-onset dystonia (ORPHA:256, very frequent); early-onset generalized limb-onset dystonia (OMIM:128100, 1/1); arthrogryposis multiplex congenita 5 (OMIM:618947, 5/5)
- AHDC1: AHDC1-related intellectual disability - obstructive sleep apnea - mild dysmorphism syndrome (OMIM:615829, 6/11)
- HTRA2: 3-methylglutaconic aciduria type 8 (OMIM:617248)
- PIGA: Epilepsy of infancy with migrating focal seizures (ORPHA:293181, occasional)
- EXOC8: neurodevelopmental disorder with microcephaly, seizures, and brain atrophy (OMIM:619076, 1/3)
- DPYD: dihydropyrimidine dehydrogenase deficiency (OMIM:274270); Dihydropyrimidine dehydrogenase deficiency (ORPHA:1675, occasional)
- NFU1 (NFU1 iron-sulfur cluster scaffold): hereditary spastic paraplegia 93 (OMIM:620938, 12/14); Multiple mitochondrial dysfunctions syndrome type 1 (ORPHA:401869, occasional)
- TERC: Hoyeraal-Hreidarsson syndrome (ORPHA:3322, frequent)
- C12orf57: temtamy syndrome (OMIM:218340, 2/5)
- GAMT: guanidinoacetate methyltransferase deficiency (OMIM:612736, 11/15)
- SPTLC2: Juvenile amyotrophic lateral sclerosis (ORPHA:300605, frequent)
- SCN1A: Epilepsy of infancy with migrating focal seizures (ORPHA:293181, occasional)
- MT-ND3: Mitochondrial DNA-associated Leigh syndrome (ORPHA:255210, frequent)
- KCNT1: Epilepsy of infancy with migrating focal seizures (ORPHA:293181, occasional)
- GON7: Galloway-Mowat syndrome (ORPHA:2065, occasional)
- RNF13: developmental and epileptic encephalopathy, 73 (OMIM:618379, 3/3); RNF13-related severe early-onset epileptic encephalopathy (ORPHA:544503, frequent)
- GLRX5: Childhood-onset spasticity with hyperglycinemia (ORPHA:401866, frequent)
- ACADS: Short chain acyl-CoA dehydrogenase deficiency (ORPHA:26792, very rare)
- SMC1A: developmental and epileptic encephalopathy, 85, with or without midline brain defects (OMIM:301044, 1/1); Cornelia de Lange syndrome (ORPHA:199, very frequent)
- DOCK6: Adams-Oliver syndrome (ORPHA:974, occasional)
- MT-ND6: Mitochondrial DNA-associated Leigh syndrome (ORPHA:255210, frequent)
- MT-ND2: Mitochondrial DNA-associated Leigh syndrome (ORPHA:255210, frequent)
- ATP13A2: Kufor-Rakeb syndrome (ORPHA:306674, occasional); Juvenile amyotrophic lateral sclerosis (ORPHA:300605, frequent); Kufor-Rakeb syndrome (OMIM:606693, 4/4)
- NFASC: neurodevelopmental disorder with central and peripheral motor dysfunction (OMIM:618356, 1/1)
- KYNU: Hydroxykynureninuria (ORPHA:79155, frequent)
- OGDH: Oxoglutaric aciduria (ORPHA:31, very frequent)
- HEPACAM: megalencephalic leukoencephalopathy with subcortical cysts 2A (OMIM:613925)
- FRMD4A: Severe intellectual disability-corpus callosum agenesis-facial dysmorphism-cerebellar ataxia syndrome (ORPHA:466688, frequent)
- ACOX1: Peroxisomal acyl-CoA oxidase deficiency (ORPHA:2971, occasional); peroxisomal acyl-CoA oxidase deficiency (OMIM:264470)
- SLC1A4: Spastic tetraplegia-thin corpus callosum-progressive postnatal microcephaly syndrome (ORPHA:447997, frequent)
- SIL1 (SIL1 nucleotide exchange factor): Marinesco-Sjögren syndrome (ORPHA:559, frequent)
- SPG21: mast syndrome (OMIM:248900, 14/14)
- TMEM106B: leukodystrophy, hypomyelinating, 16 (OMIM:617964, 1/4)
- TINF2: Revesz syndrome (OMIM:268130); Hoyeraal-Hreidarsson syndrome (ORPHA:3322, frequent)
- PRF1 (perforin 1): familial hemophagocytic lymphohistiocytosis 2 (OMIM:603553)
- SLC6A5: Hereditary hyperekplexia (ORPHA:3197, very frequent); hyperekplexia 3 (OMIM:614618, 4/6)

Genes in whose patients this phenotype was looked for and not seen (8):
- INPP4A : neurodevelopmental disorder with growth impairment, quadriparesis, and poor or absent speech (OMIM:621354, 0/19)
- WDR83OS (WD repeat domain 83 opposite strand): neurodevelopmental disorder with variable familial hypercholanemia (OMIM:621016, 0/11)
- KICS2 (KICSTOR subunit 2): autosomal recessive intellectual developmental disorder 83 (OMIM:621100, 0/5)
- LGI1 : developmental and epileptic encephalopathy 121 (OMIM:621475, 0/1)
- HIVEP2 : intellectual developmental disorder, autosomal dominant 43 (OMIM:616977, 0/4)
- SPOUT1 : neurodevelopmental disorder with poor growth, seizures, and brain abnormalities (OMIM:621154, 0/2)
- RNU5B-1 : neurodevelopmental disorder with seizures and joint laxity (OMIM:621302, 0/4)
- RBSN : congenital myelofibrosis with anemia, neutropenia, developmental delay, and ocular abnormalities (OMIM:620939, 0/1)

Phenotype: Hypertonia
A condition in which there is increased muscle tone so that arms or legs, for example, are stiff and difficult to move.
Identifier: HP:0001276
Synonyms: Hypertonicity; Increased muscle tone
Parent terms: is a Abnormal muscle tone
Child terms with annotated genes: Spasticity (970); Rigidity (236); Limb hypertonia (184); Neck hypertonia (1)
